Structure: cortical subplate
Species: Mus musculus
Database: Alliance of Genome Resources curated wild-type expression
Identifier: EMAPA:32703
Synonyms: cerebral cortex subplate
Parent terms: part of cerebral cortex
Aspect: anatomical structure

Genes expressed here (267):
- Mllt3: (TS24, knock-in reporter) PMID:19000783
- Cyp17a1: (TS26, immunohistochemistry) PMID:7588260; (TS26, immunohistochemistry) PMID:10847589
- Mir124a-3: (TS24, RNA in situ) PMID:19883498; (TS26, RNA in situ) PMID:19883498; 1 more
- Maged1: (TS23, immunohistochemistry) PMID:12204258; (TS27, RNA in situ) PMID:12204258; 1 more
- Necab1: (TS22, RNA in situ) PMID:34321999
- Neto1: (TS26, RNA in situ) PMID:15464227; (TS23, RNA in situ) PMID:15464227
- Sulf2: (TS22, RNA in situ) PMID:21862448
- Slc1a1: (TS20, immunohistochemistry) PMID:19398467; (TS22, immunohistochemistry) PMID:19398467
- Plxna4: (TS22, RNA in situ) PMID:21862448; (TS23, immunohistochemistry) PMID:21862448; 1 more
- Ndst1: (TS24, RNA in situ) PMID:15944372
- Unc5a: (TS24, RNA in situ) PMID:23457482
- Cotl1: (TS22, RNA in situ) PMID:34321999
- Mir124a-2: (TS24, RNA in situ) PMID:19883498; (TS26, RNA in situ) PMID:19883498; 1 more
- Mllt11: (TS24, knock-in reporter) PMID:35379703; (TS21, immunohistochemistry) PMID:24839873; 2 more
- Epha5: (TS25, knock-in reporter) PMID:19326470; (TS25, RNA in situ) PMID:9221918
- Igfbp5: (TS28, RNA in situ) PMID:23401504
- Plp1: (TS25, immunohistochemistry) PMID:12966208
- Nes (nestin): (TS24, RNA in situ) PMID:21862448
- Kbtbd11: (TS22, RNA in situ) PMID:21862448
- Cdh6 (cadherin 6): (TS27, RNA in situ) PMID:22102170; (TS28, RNA in situ) PMID:22102170
- Tubb3: (TS25, immunohistochemistry) PMID:10920050; (TS23, immunohistochemistry) PMID:29911180; 9 more
- Nos1: (TS26, immunohistochemistry) PMID:22262671
- Ncam1: (TS24, immunohistochemistry) PMID:1723996; (TS22, immunohistochemistry) PMID:1723996
- Rgmb: (TS24, RNA in situ) PMID:23457482
- Dpysl2: (TS24, immunohistochemistry) PMID:9555025
- Neto2 (neuropilin (NRP) and tolloid (TLL)-like 2): (TS26, RNA in situ) PMID:15464227
- Zhx1: (TS24, RNA in situ) PMID:21862448; (TS22, RNA in situ) PMID:21862448
- Pak1: (TS25, immunohistochemistry) PMID:12950086
- Mef2c: (TS25, RNA in situ) PMID:9188042; (TS21, immunohistochemistry) PMID:9188042; 6 more
- Fut4: (TS20, immunohistochemistry) PMID:9174259
- Galnt9: (TS22, RNA in situ) PMID:34321999
- Pogz: (TS21, immunohistochemistry) PMID:31430754
- Slc17a7: (TS25, immunohistochemistry) PMID:17651422; (TS23, RNA in situ) PMID:17651422; 4 more
- Cspg4: (TS22, RNA in situ) PMID:34321999
- Nfia: (TS25, immunohistochemistry) PMID:18335562; (TS23, immunohistochemistry) PMID:18335562
- Epha3: (TS22, RNA in situ) PMID:21862448; (TS23, RT-PCR) PMID:21862448; 2 more
- Slc35b4: (TS22, RNA in situ) PMID:21862448
- Tiam2: (TS20, RNA in situ) PMID:11900975
- Tle1: (TS22, RNA in situ) PMID:21862448; (TS24, RNA in situ) PMID:21862448
- Cul5: (TS27, knock-in reporter) PMID:30269386; (TS24, knock-in reporter) PMID:30269386; 2 more
- Oprm1: (TS25, RNA in situ) PMID:9502813; (TS26, RNA in situ) PMID:9502813; 1 more
- Gabra5: (TS24, RNA in situ) PMID:21862448; (TS23, RNA in situ) PMID:21862448; 3 more
- Hdac2: (TS26, immunohistochemistry) PMID:16923961
- Slitrk3: (TS22, RNA in situ) PMID:21862448
- Zcchc12: (TS22, RNA in situ) PMID:21862448
- Rfng: (TS24, RNA in situ) PMID:10675782
- Gad1: (TS26, RNA in situ) PMID:12379852; (TS26, knock-in reporter) PMID:21561989; 3 more
- Slc23a2: (TS26, immunohistochemistry) PMID:27596508
- Set: (TS26, RNA in situ) PMID:10847589
- Zdhhc2: (TS23, RNA in situ) PMID:21862448; (TS22, RNA in situ) PMID:34321999; 4 more
- Sema6d: (TS22, RNA in situ) PMID:21862448; (TS23, RT-PCR) PMID:21862448
- Oma1: (TS22, RNA in situ) PMID:34321999
- Ltk: (TS23, RNA in situ) PMID:37291945
- Cdh12 (cadherin 12): (TS24, RNA in situ) PMID:21862448; (TS22, RNA in situ) PMID:34321999
- Pantr1: (TS23, RT-PCR) PMID:21862448
- Cacna2d3: (TS23, RNA in situ) PMID:23401504
- Rack1 (receptor for activated C kinase 1): (TS21, immunohistochemistry) PMID:16414032
- Crim1: (TS22, RNA in situ) PMID:21862448
- Robo1: (TS23, immunohistochemistry) PMID:18054781
- Mxd4: (TS22, RNA in situ) PMID:34321999
- Adamts1: (TS22, RNA in situ) PMID:21862448
- Sphkap: (TS22, RNA in situ) PMID:34321999
- Stx12: (TS24, immunohistochemistry) PMID:12172780
- Tpd52l1: (TS26, immunohistochemistry) PMID:23401504; (TS23, immunohistochemistry) PMID:23401504; 1 more
- Pcsk2: (TS24, RNA in situ) PMID:21862448; (TS22, RNA in situ) PMID:21862448
- Hmgcs1: (TS22, RNA in situ) PMID:34321999
- Cpsf4: (TS22, RNA in situ) PMID:21862448
- Srf: (TS22, immunohistochemistry) PMID:19398467
- Calb2: (TS26, immunohistochemistry) PMID:9698328; (TS26, immunohistochemistry) PMID:10920050; 19 more
- Sema6a: (TS23, RNA in situ) PMID:9204478
- Cbfa2t3: (TS23, RNA in situ) PMID:19618476; (TS22, RNA in situ) PMID:19618476
- Ina: (TS24, immunohistochemistry) PMID:28219675
- Cdh9: (TS28, RNA in situ) PMID:22102170; (TS23, RT-PCR) PMID:21862448; 1 more
- Sez6: (TS25, RNA in situ) PMID:12351182
- Slc17a5: (TS23, immunohistochemistry) PMID:16023578
- Nfe2l3: (TS24, RNA in situ) PMID:15142957; (TS22, RNA in situ) PMID:34321999
- Rbfox1: (TS23, RNA in situ) PMID:21346316
- Srgap3: (TS21, RNA in situ) PMID:19137586
- Rcan2: (TS25, immunohistochemistry) PMID:21862448; (TS23, immunohistochemistry) PMID:21862448; 2 more
- Dipk2a: (TS22, RNA in situ) PMID:21862448
- Sobp (sine oculis binding protein): (TS22, RNA in situ) PMID:21035105
- Macf1: (TS23, immunohistochemistry) PMID:25224226
- Erbin: (TS22, RNA in situ) PMID:21862448
- L1cam: (TS24, immunohistochemistry) PMID:8875322
- Mirlet7d: (TS24, RNA in situ) PMID:31653921; (TS21, RNA in situ) PMID:31653921
- Syne2: (TS22, RNA in situ) PMID:21862448
- Dclk1: (TS24, RNA in situ) PMID:18075264; (TS25, RNA in situ) PMID:18075264; 1 more
- Myt1l: (TS25, RNA in situ) PMID:9130664; (TS23, RNA in situ) PMID:9130664
- Tenm1: (TS27, RNA in situ) PMID:16919471; (TS28, RNA in situ) PMID:16919471; 2 more
- Csdc2: (TS24, RNA in situ) PMID:21862448
- Atrx: (TS27, immunohistochemistry) PMID:15668733
- Pcp4: (TS26, RNA in situ) PMID:23401504
- Map3k12: (TS24, immunohistochemistry) PMID:12223406; (TS23, immunohistochemistry) PMID:12223406
- Epha7: (TS25, RNA in situ) PMID:8750872; (TS25, RNA in situ) PMID:24707048
- Chd8: (TS24, RNA in situ) PMID:30574290; (TS27, RNA in situ) PMID:30574290; 2 more
- Hmgb2: (TS22, RNA in situ) PMID:21862448
- Hivep2: (TS25, RNA in situ) PMID:14624490; (TS23, RNA in situ) PMID:14624490; 1 more
- Wnt7b: (TS22, RNA in situ) PMID:34321999; (TS24, RNA in situ) PMID:15142957
- Ntng2: (TS22, RNA in situ) PMID:34321999
- Nr4a2: (TS28, immunohistochemistry) PMID:22421355; (TS28, immunohistochemistry) PMID:25209608; 6 more
- Egfr: (TS23, immunohistochemistry) PMID:17159139
- Wdr45: (TS23, immunohistochemistry) PMID:34799629; (TS25, immunohistochemistry) PMID:34799629; 1 more
- Camk2d: (TS28, RNA in situ) PMID:23401504
- Marchf1 (membrane associated ring-CH-type finger 1): (TS22, RNA in situ) PMID:21862448
- Mir7-1: (TS27, RNA in situ) PMID:24813889
- Arhgap11a: (TS22, RNA in situ) PMID:21862448
- Ngfr: (TS22, RNA in situ) PMID:34321999; (TS24, immunohistochemistry) PMID:10624948; 3 more
- Reln: (TS24, RNA in situ) PMID:9337136; (TS22, RNA in situ) PMID:25085881
- Abca8a: (TS22, RNA in situ) PMID:21862448; (TS23, RT-PCR) PMID:21862448; 2 more
- Cdh24 (cadherin-like 24): (TS28, RNA in situ) PMID:22102170; (TS27, RNA in situ) PMID:22102170
- Pcdh9: (TS22, RNA in situ) PMID:34321999
- Cdh7: (TS28, RNA in situ) PMID:22102170; (TS22, RNA in situ) PMID:22102170; 1 more
- Disc1: (TS24, RNA in situ) PMID:14960334; (TS26, RNA in situ) PMID:14960334; 1 more
- Nxph4: (TS26, RNA in situ) PMID:23401504; (TS23, RNA in situ) PMID:23401504; 1 more
- Sst: (TS23, RNA in situ) PMID:17953485
- Neo1: (TS24, RNA in situ) PMID:23457482
- Mthfd1: (TS22, RNA in situ) PMID:34321999
- Cux1: (TS23, RNA in situ) PMID:23401504; (TS24, RNA in situ) PMID:21862448
- Akr1b1: (TS22, RNA in situ) PMID:21862448
- Prickle2: (TS24, RNA in situ) PMID:17868671
- Fkbp3: (TS23, RNA in situ) PMID:15908283
- Sorbs2: (TS22, RNA in situ) PMID:34321999
- Fn1: (TS23, RNA in situ) PMID:23401504
- Adra2a: (TS28, RNA in situ) PMID:23401504
- Cadm1: (TS22, immunohistochemistry) PMID:15862624; (TS24, immunohistochemistry) PMID:15862624
- Ncoa2: (TS22, immunohistochemistry) PMID:11675124; (TS21, immunohistochemistry) PMID:11675124
- Fabp3: (TS22, RNA in situ) PMID:34321999
- Wdfy3: (TS22, RNA in situ) PMID:34321999
- Nfib (nuclear factor I/B): (TS25, immunohistochemistry) PMID:18335562; (TS23, immunohistochemistry) PMID:18335562
- Adcyap1: (TS22, RNA in situ) PMID:34321999
- Frs3: (TS26, RNA in situ) PMID:15094036
- Hpca: (TS20, immunohistochemistry) PMID:19398467; (TS22, immunohistochemistry) PMID:19398467
- Tcf4: (TS26, RNA in situ) PMID:16919471; (TS22, RNA in situ) PMID:27752241
- Neurod1: (TS22, RNA in situ) PMID:21862448
- Cdh10: (TS27, RNA in situ) PMID:22102170; (TS24, RNA in situ) PMID:22102170; 6 more
- Dact1 (dishevelled-binding antagonist of beta-catenin 1): (TS22, RNA in situ) PMID:21862448
- Pls3 (plastin 3 (T-isoform)): (TS25, RNA in situ) PMID:21862448; (TS22, RNA in situ) PMID:34321999; 3 more
- Rps27: (TS22, RNA in situ) PMID:34321999
- Gnao1: (TS23, immunohistochemistry) PMID:25012566
- Atp1b1: (TS22, RNA in situ) PMID:21862448
- Ifngr1 (interferon gamma receptor 1): (TS22, RNA in situ) PMID:21862448
- Plk4: (TS22, RNA in situ) PMID:34321999
- Sirt1: (TS28, immunohistochemistry) PMID:34473715
- Id2: (TS24, RNA in situ) PMID:7637581
- Ccp110 (centriolar coiled coil protein 110): (TS22, RNA in situ) PMID:34321999
- Atp1a1: (TS24, RNA in situ) PMID:21862448
- Col2a1: (TS22, RNA in situ) PMID:34321999
- Snca: (TS26, immunohistochemistry) PMID:19885730; (TS22, immunohistochemistry) PMID:19885730; 2 more
- Ctnnd2 (catenin delta 2): (TS26, RNA in situ) PMID:10753311
- Cacna2d1: (TS22, RNA in situ) PMID:21862448
- Gabrb2: (TS22, RNA in situ) PMID:34321999
- Cdh20 (cadherin 20): (TS27, RNA in situ) PMID:22102170; (TS28, RNA in situ) PMID:22102170
- Csmd3: (TS23, RNA in situ) PMID:21862448; (TS23, RT-PCR) PMID:21862448; 1 more
- Kif20b: (TS22, immunohistochemistry) PMID:23864681
- Map1a: (TS26, immunohistochemistry) PMID:20667915
- Cdh11: (TS28, RNA in situ) PMID:23401504; (TS28, RNA in situ) PMID:22102170; 1 more
- Lhx2: (TS22, RNA in situ) PMID:21862448; (TS24, RNA in situ) PMID:21862448
- Emx1 (empty spiracles homeobox 1): (TS24, RNA in situ) PMID:8743751; (TS28, RNA in situ) PMID:8743751; 4 more
- Slitrk1: (TS26, RNA in situ) PMID:19924824
- Top2b: (TS26, immunohistochemistry) PMID:16923961
- Ccn2: (TS28, immunohistochemistry) PMID:23401504; (TS26, immunohistochemistry) PMID:23401504; 2 more
- Dcx: (TS22, RNA in situ) PMID:38411929; (TS23, immunohistochemistry) PMID:18231966
- Itpr1: (TS22, RNA in situ) PMID:21862448; (TS24, RNA in situ) PMID:21862448
- Araf: (TS22, RNA in situ) PMID:34321999
- Npy: (TS24, immunohistochemistry) PMID:10920050; (TS24, RNA in situ) PMID:15142957; 1 more
- Slc8a1: (TS28, RNA in situ) PMID:21862448; (TS25, RNA in situ) PMID:21862448; 3 more
- Nefm: (TS24, immunohistochemistry) PMID:28219675
- Wdr83: (TS23, immunohistochemistry) PMID:41381792
- Asxl3: (TS22, RNA in situ) PMID:34321999
- Ebf2: (TS21, RNA in situ) PMID:22421355
- Kcnab1: (TS24, RNA in situ) PMID:21862448
- Sema4f: (TS24, RNA in situ) PMID:21945643; (TS22, RNA in situ) PMID:21945643; 2 more
- Ryr1: (TS22, immunohistochemistry) PMID:19398467
- Trim36: (TS22, RNA in situ) PMID:34321999
- Rian: (TS23, RNA in situ) PMID:21855964; (TS23, RNA in situ) PMID:21305344
- Arhgdig: (TS27, RNA in situ) PMID:16054116
- Ntng1: (TS24, immunohistochemistry) PMID:11804778
- Arx (aristaless related homeobox): (TS21, immunohistochemistry) PMID:12379852
- Jun: (TS24, RNA in situ) PMID:21862448
- Robo2: (TS22, RNA in situ) PMID:21862448; (TS23, immunohistochemistry) PMID:18054781
- Plxna2: (TS23, RNA in situ) PMID:11241833; (TS21, RNA in situ) PMID:11241833
- Cdh18: (TS23, RNA in situ) PMID:21862448; (TS22, RNA in situ) PMID:21862448; 4 more
- Znrf2: (TS22, RNA in situ) PMID:34321999
- Akt1: (TS22, RNA in situ) PMID:34321999
- Olfm1: (TS24, RNA in situ) PMID:10854240
- Mir124a-1: (TS22, RNA in situ) PMID:19883498; (TS26, RNA in situ) PMID:19883498; 1 more
- Hhex: (TS24, RNA in situ) PMID:21862448
- Cfl1: (TS26, RNA in situ) PMID:16919471
- Plppr1 (phospholipid phosphatase related 1): (TS26, RNA in situ) PMID:16144631; (TS24, RNA in situ) PMID:16144631
- Dpp7: (TS22, RNA in situ) PMID:34321999
- Crtac1: (TS22, RNA in situ) PMID:21862448
- Gnai1: (TS24, RNA in situ) PMID:33025585
- Cks2: (TS22, RNA in situ) PMID:21862448
- Usp25 (ubiquitin specific peptidase 25): (TS21, RNA in situ) PMID:10644437
- Cdh22: (TS28, RNA in situ) PMID:22102170; (TS27, RNA in situ) PMID:22102170
- Hmgb1: (TS24, immunohistochemistry) PMID:12609598
- Dennd11: (TS22, RNA in situ) PMID:34321999
- Ndn: (TS25, immunohistochemistry) PMID:14643685; (TS27, RNA in situ) PMID:14643685; 2 more
- Rara: (TS27, immunohistochemistry) PMID:8174226
- Kitl: (TS22, RNA in situ) PMID:34321999
- Nrp1: (TS22, RNA in situ) PMID:21862448; (TS23, RNA in situ) PMID:21862448; 1 more
- Fabp7: (TS24, RNA in situ) PMID:8161459
- Lmo4: (TS22, RNA in situ) PMID:21862448; (TS24, RNA in situ) PMID:21862448
- Ctbp2: (TS22, RNA in situ) PMID:34321999
- Mbp: (TS23, immunohistochemistry) PMID:9736652
- Tmem163: (TS26, RNA in situ) PMID:19008461
- Dlx2: (TS24, immunohistochemistry) PMID:7965042; (TS26, RNA in situ) PMID:23401504
- Gas7: (TS22, RNA in situ) PMID:34321999
- Pde1a (phosphodiesterase 1A, calmodulin-dependent): (TS22, RNA in situ) PMID:21862448
- Frs2: (TS26, RNA in situ) PMID:15094036
- Cyth1: (TS22, RNA in situ) PMID:34321999
- Stam2: (TS25, knock-in reporter) PMID:22143071
- Emp1 (epithelial membrane protein 1): (TS23, immunohistochemistry) PMID:10521561
- Lhx6 (LIM homeobox protein 6): (TS26, immunohistochemistry) PMID:19037081; (TS25, RNA in situ) PMID:10479690; 1 more
- Cables1: (TS27, immunohistochemistry) PMID:10896159; (TS26, immunohistochemistry) PMID:10896159
- Map2: (TS23, immunohistochemistry) PMID:17651422; (TS23, immunohistochemistry) PMID:10920050; 14 more
- Unc5c: (TS24, RNA in situ) PMID:23457482; (TS23, RT-PCR) PMID:21862448; 3 more
- Ndrg2: (TS24, RNA in situ) PMID:22143493; (TS22, RNA in situ) PMID:22143493
- Gatad2b: (TS24, immunohistochemistry) PMID:38238293
- Sv2b: (TS23, RNA in situ) PMID:21862448; (TS22, immunohistochemistry) PMID:21862448; 3 more
- Psmb10 (proteasome (prosome, macropain) subunit, beta type 10): (TS22, RNA in situ) PMID:21862448
- Cdh19: (TS27, RNA in situ) PMID:22102170; (TS28, RNA in situ) PMID:22102170
- Msmo1: (TS22, RNA in situ) PMID:34321999
- Calb1: (TS26, immunohistochemistry) PMID:19037081; (TS26, immunohistochemistry) PMID:10920050; 7 more
- Adamts18: (TS22, RNA in situ) PMID:34321999
- Ackr3: (TS22, RNA in situ) PMID:34321999
- Tnk2: (TS24, RNA in situ) PMID:16750431; (TS26, RNA in situ) PMID:16750431; 1 more
- Kcnt2 (potassium channel, subfamily T, member 2): (TS21, immunohistochemistry) PMID:21862448; (TS22, immunohistochemistry) PMID:21862448; 1 more
- Ogfrl1: (TS22, RNA in situ) PMID:21862448; (TS22, RNA in situ) PMID:34321999; 3 more
- Arhgdia: (TS27, RNA in situ) PMID:16054116
- Akt2: (TS22, RNA in situ) PMID:34321999
- Slitrk5: (TS26, RNA in situ) PMID:19924824
- Nme1: (TS22, RNA in situ) PMID:17033939; (TS27, RNA in situ) PMID:17033939; 1 more
- Dpp10: (TS22, RNA in situ) PMID:21862448
- Gap43: (TS26, immunohistochemistry) PMID:21368052
- Satb2 (special AT-rich sequence binding protein 2): (TS22, RNA in situ) PMID:21862448
- Cck: (TS27, immunohistochemistry) PMID:10920050
- Chrna4: (TS26, RNA in situ) PMID:23401504; (TS28, RNA in situ) PMID:23401504
- Slitrk4: (TS26, RNA in situ) PMID:19924824
- Nrxn1 (neurexin I): (TS22, RNA in situ) PMID:34321999
- Npas1 (neuronal PAS domain protein 1): (TS24, immunohistochemistry) PMID:15635607; (TS26, immunohistochemistry) PMID:15635607
- Prss12: (TS28, RNA in situ) PMID:23401504; (TS22, RNA in situ) PMID:34321999
- Ncan: (TS23, immunohistochemistry) PMID:16324103
- Dner (delta/notch-like EGF repeat containing): (TS22, RNA in situ) PMID:34321999
- Bcl6: (TS24, RNA in situ) PMID:21862448
- Eomes: (TS21, immunohistochemistry) PMID:24839873
- Tbr1: (TS25, immunohistochemistry) PMID:17706960; (TS26, RNA in situ) PMID:7619531; 5 more
- Ntrk2: (TS22, RNA in situ) PMID:34321999
- Chrna7: (TS22, RNA in situ) PMID:34321999
- Prnp: (TS22, RNA in situ) PMID:20394048
- Cntn2: (TS23, immunohistochemistry) PMID:12209834; (TS25, immunohistochemistry) PMID:12209834
- Chst2: (TS22, RNA in situ) PMID:34321999
- Prmt6: (TS22, RNA in situ) PMID:34321999
- Ywhaz: (TS22, RNA in situ) PMID:34321999
- Hip1r: (TS25, RNA in situ) PMID:24712472; (TS23, RNA in situ) PMID:24712472
- Rbfox3: (TS25, immunohistochemistry) PMID:1483388
- Srgap1: (TS21, RNA in situ) PMID:19137586
- Eps8 (EGFR pathway substrate 8): (TS22, RNA in situ) PMID:34321999
- Prdm8: (TS22, RNA in situ) PMID:21862448
- Efna5: (TS24, immunohistochemistry) PMID:20738842
- Prune1: (TS27, RNA in situ) PMID:17033939; (TS22, RNA in situ) PMID:17033939; 1 more
- Lingo1: (TS24, immunohistochemistry) PMID:18186492; (TS27, immunohistochemistry) PMID:18186492
- Tuba8 (tubulin, alpha 8): (TS26, RNA in situ) PMID:19896110
- Kcnc4: (TS22, RNA in situ) PMID:34321999
- Plxna1: (TS23, RNA in situ) PMID:11241833
- Rad51: (TS27, immunohistochemistry) PMID:22305526
- Prickle1: (TS24, RNA in situ) PMID:17868671; (TS24, RNA in situ) PMID:23420014; 1 more
